Compound: RGB-286638
Species: Homo sapiens
Database: DGIdb

Targets (13):
- CDK3 (cyclin dependent kinase 3): inhibitor; GuideToPharmacology, TTD
- CDK5 (cyclin dependent kinase 5): inhibitor; ChEMBL, GuideToPharmacology
- CDK1 (cyclin dependent kinase 1): inhibitor; ChEMBL, GuideToPharmacology, TTD
- CDK2 (cyclin dependent kinase 2): inhibitor; ChEMBL, GuideToPharmacology, TTD
- CDK7 (cyclin dependent kinase 7): inhibitor; ChEMBL, GuideToPharmacology
- MAPK9 (mitogen-activated protein kinase 9): inhibitor; GuideToPharmacology
- FLT3 (fms related receptor tyrosine kinase 3): inhibitor; GuideToPharmacology
- MAP3K7 (mitogen-activated protein kinase kinase kinase 7): inhibitor; GuideToPharmacology
- JAK2 (Janus kinase 2): inhibitor; GuideToPharmacology
- GSK3B (glycogen synthase kinase 3 beta): inhibitor; GuideToPharmacology
- CDK9 (cyclin dependent kinase 9): inhibitor; ChEMBL, GuideToPharmacology, TTD
- CDK6 (cyclin dependent kinase 6): inhibitor; GuideToPharmacology
- CDK4 (cyclin dependent kinase 4): inhibitor; ChEMBL, GuideToPharmacology, TTD
